positive regulation of muscle cell differentiation
Canis lupus familiaris, Gene Ontology annotations

Any process that activates or increases the frequency, rate or extent of muscle cell differentiation.

Identifier: GO:0051149
Synonyms: up regulation of muscle cell differentiation; up-regulation of muscle cell differentiation; upregulation of muscle cell differentiation
Parent terms: is a positive regulation of cell differentiation; is a regulation of muscle cell differentiation
Regulates: positively regulates muscle cell differentiation
Child terms with annotated genes: positive regulation of smooth muscle cell differentiation (8); positive regulation of striated muscle cell differentiation (23)
Aspect: biological process
Evidence codes: IEA electronic annotation

Genes annotated directly (3):
- CAMK1 (calcium/calmodulin dependent protein kinase I): involved in, IEA
- MAML1 (mastermind like transcriptional coactivator 1): involved in, IEA
- MYOD1 (myogenic differentiation 1): involved in, IEA

Further genes annotated to more specific terms (28):
EDN1, MAPK14, MYF5, CYP26B1, SOD2, NOTCH1, MYF6, KIT, MYOCD, EFEMP2, TGFB1, GPER1, ARRB2, ENG, RBM24, LMOD3, PROX1, PIEZO1, ACTN3, BMP4, MESP1, NOTCH2, MYOG, SHOX2, GSK3B,
ATP11A, BMP10, MMP14
